GO term: negative regulation of JUN kinase activity
Species: Bos taurus
Database: Gene Ontology annotations
Description: Any process that stops, prevents, or reduces the frequency, rate or extent of JUN kinase activity.
Identifier: GO:0043508
Synonyms: down regulation of JNK activity; down-regulation of JNK activity; downregulation of JNK activity; negative regulation of JUNK activity
Parent terms: is a negative regulation of MAP kinase activity; is a regulation of JUN kinase activity; is a negative regulation of JNK cascade
Aspect: biological process
Evidence codes: IBA biological aspect of ancestor; ISS sequence or structural similarity

Genes annotated directly (2):
- AIDA (axin interactor, dorsalization associated): involved in, IBA
- DNAJA1 (DnaJ heat shock protein family (Hsp40) member A1): involved in, ISS
